polyarteritis nodosa
Homo sapiens, Rat Genome Database disease ontology annotations

A vasculitis that is characterized by necrotizing inflammation of medium or small arteries.

Identifier: DOID:9810
Synonyms: essential polyarteritis; necrotizing arteritis; periarteritis nodosa
Parent terms: is a Arteritis; is a Systemic Vasculitis; is a vascular skin disease
Child terms with annotated genes: Polyarteritis Nodosa, Childhood-Onset (2)
Evidence codes: IAGP association of genotype and phenotype; IDA direct assay; IEP expression pattern

Genes annotated directly (7):
- ELN (elastin): IDA PMID:12643515
- GFRA1 (GDNF family receptor alpha 1): IEP PMID:9853108
- ADA2 (adenosine deaminase 2): IAGP from ClinVar PMID:25741868
- GDNF (glial cell derived neurotrophic factor): IEP PMID:9853108
- VEGFA (vascular endothelial growth factor A): IEP PMID:15965421
- CX3CL1 (C-X3-C motif chemokine ligand 1): IEP PMID:23470165
- FGF2 (fibroblast growth factor 2): IEP PMID:15965421

Further genes annotated to more specific terms (1):
SEPTIN5
